GO term: negative regulation of neutrophil degranulation
Species: Canis lupus familiaris
Database: Gene Ontology annotations
Description: Any process that stops, prevents, or reduces the rate of neutrophil degranulation.
Identifier: GO:0043314
Synonyms: down regulation of neutrophil degranulation; down-regulation of neutrophil degranulation; downregulation of neutrophil degranulation; negative regulation of neutrophil granule exocytosis
Parent terms: is a negative regulation of myeloid leukocyte mediated immunity; is a negative regulation of leukocyte degranulation; is a regulation of neutrophil degranulation; is a negative regulation of immune response
Regulates: negatively regulates neutrophil degranulation
Aspect: biological process
Evidence codes: IEA electronic annotation

Genes annotated directly (1):
- SPI1 (Spi-1 proto-oncogene): involved in, IEA
